CpxR iModulon
Pseudomonas aeruginosa PAO1, iModulonDB, dataset precise364

Regulator: CpxR or ParB
Function: Various stress response
Category: Stress Response
Overlap with the known regulon: precision 33%, recall 56%
Method: independent component analysis of an RNA expression compendium
Expression variance explained: 0.27%

Member genes:
- PA0493: acetyl-CoA carboxylase biotin carboxyl carrier protein subunit [Lipid transport and metabolism]
- PA0848: alkyl hydroperoxide reductase [Post-translational modification, protein turnover,and chaperones]
- trxB2 (PA0849): thioredoxin reductase [Energy production and conversion]
- PA1864: transcriptional regulator [Transcription]
- PA2525: hypothetical protein [Cell wall/membrane/envelope biogenesis]
- PA2526: resistance-nodulation-cell division (RND) efflux transporter [Defense mechanisms]
- PA2527: resistance-nodulation-cell division (RND) efflux transporter [Defense mechanisms]
- PA2528: resistance-nodulation-cell division (RND) efflux membrane fusion protein [Cell wall/membrane/envelope biogenesis]
- PA3205: hypothetical protein [Cell motility]
- PA3206: two-component sensor [Signal transduction mechanisms]
- PA3207: hypothetical protein
- PA3575: hypothetical protein [Energy production and conversion]
- PA3963a: hypothetical protein
- PA4513: oxidoreductase [Inorganic ion transport and metabolism]
- katB (PA4613): catalase [Energy production and conversion]
